# kidney medulla cyst

Organism: Mus musculus
Source: Mouse Genome Informatics, Mammalian Phenotype annotations of single-gene genotypes

presence of one or more abnormal membranous sacs in the kidney medulla

Genes whose perturbation gives this phenotype (14):
- Aqp2 (aquaporin 2): Aqp2<tm1Ask>/Aqp2<tm1Ask> PMID:11035038
- Sclt1 (sodium channel and clathrin linker 1): Sclt1<Tg(CAG-sb10)1Dla>/Sclt1<Tg(CAG-sb10)1Dla> PMID:28486600
- Invs (inversin): Invs<inv>/Invs<inv> PMID:15213262
- Bcl2 (B cell leukemia/lymphoma 2): Bcl2<tm1Sjk>/Bcl2<tm1Sjk> PMID:8760259
- Pde1a (phosphodiesterase 1A, calmodulin-dependent): Pde1a<em1Cjwa>/Pde1a<em1Cjwa> PMID:28750036; Pde1a<em2Cjwa>/Pde1a<em2Cjwa> PMID:28750036
- Nphs1 (nephrosis 1, nephrin): Nphs1<tm1Ktry>/Nphs1<tm1Ktry> PMID:11136707
- Nek8 (NIMA (never in mitosis gene a)-related expressed kinase 8): Nek8<jck>/Nek8<jck> PMID:12405636
- Fryl (FRY like transcription coactivator): Fryl<Gt(Ayu21-T312)Imeg>/Fryl<Gt(Ayu21-T312)Imeg> PMID:29409347
- Pax2 (paired box 2): Pax2<tm1Gdr>/Pax2<tm1Gdr> PMID:22410172
- Gpc3 (glypican 3): Gpc3<tm1Arge>/Y PMID:11846487; Gpc3<Gt(Ex136)Byg>/Y PMID:10964473; Gpc3<Gt(Ex136)Byg>/Gpc3<+> PMID:10964473
- Ace (angiotensin I converting enzyme): Ace<tm1Mcf>/Ace<tm1Mcf> PMID:8598926
- Dzip1l (DAZ interacting protein 1-like): Dzip1l<warpy>/Dzip1l<warpy> PMID:28530676
- Pkd1 (polycystin 1, transient receptor potential channel interacting): Pkd1<tm1Jzh>/Pkd1<tm1Jzh> PMID:9326937
- Pkd2 (polycystin 2, transient receptor potential cation channel): Pkd2<tm1Som>/Pkd2<tm1Som> PMID:9568711

Identifier: MP:0011307
Synonyms: cystic kidney medulla; cystic renal medulla; kidney medulla cysts; renal medulla cyst; renal medulla cysts; renal medullary cyst
Parent terms: is a abnormal kidney medulla morphology; is a kidney cyst
